# autosomal recessive nonsyndromic deafness 3

Organism: Homo sapiens
Source: Alliance of Genome Resources disease annotations
Evidence codes: IAGP association of genotype and phenotype; IEA electronic annotation

An autosomal recessive nonsyndromic deafness that is characterized by prelingual onset with severe to profound, stable hearing loss and has material basis in mutation in the MYO15A gene on chromosome 17p11.

Associated genes (1):
- MYO15A (myosin XVA): implicated via orthology, IEA based on Myo15a (Mmu) | implicated, IAGP

Identifier: DOID:0110488
Synonyms: autosomal recessive deafness 3; autosomal recessive deafness 3, neurosensory nonsyndromic recessive deafness 3; autosomal recessive nonsyndromic hearing loss 3; DFNB3; neurosensory nonsyndromic recessive deafness 3; NRSD3
Parent terms: is a autosomal recessive nonsyndromic deafness
